Organism: Homo sapiens
Source: DisGeNET, all sources
Class: Disease or Syndrome

Score below 0.1, mostly text-mined (16):
- GH1 (growth hormone 1)
- AIP (AHR interacting HSP90 co-chaperone)
- GPR101 (G protein-coupled receptor 101)
- STMN1 (stathmin 1)
- DMD (dystrophin)
- IGF1 (insulin like growth factor 1)
- IGF2 (insulin like growth factor 2)
- IGSF1 (immunoglobulin superfamily member 1)
- PRL (prolactin)
- HMGA2 (high mobility group AT-hook 2)
- SOCS2 (suppressor of cytokine signaling 2)
- GDF15 (growth differentiation factor 15)
- ANKRD26 (ankyrin repeat domain 26)
- GPRC5D (G protein-coupled receptor class C group 5 member D)
- GPRC5C (G protein-coupled receptor class C group 5 member C)
- H19 (H19 imprinted maternally expressed transcript)

Disease: Gigantism
UMLS: C0017547
